Organism: Xenopus tropicalis
Source: Gene Ontology annotations
Aspect: biological process
Evidence codes: IBA biological aspect of ancestor; IEA electronic annotation

Genes annotated directly (2):
- agrp (agouti related neuropeptide): acts upstream of or within, IEA
- trh (thyrotropin-releasing hormone): acts upstream of or within, IEA

Genes annotated directly: involved in, IBA (17):
cdyl2, crhbp, fshr, ghsr, lhcgr, LOC100494508, nr1d1, nr1d2, nr5a1, nr5a2, ostn, ppara, ppard, pparg, rxfp1, rxfp2, tshr

Further genes annotated to more specific terms (22):
- esr1 (estrogen receptor 1)
- pgr (progesterone receptor)
- gper1 (G protein-coupled estrogen receptor 1)
- thrb (thyroid hormone receptor, beta)
- nr3c1 (nuclear receptor subfamily 3 group C member 1)
- thra (thyroid hormone receptor alpha)
- rxra (retinoid X receptor alpha)
- rarb (retinoic acid receptor beta)
- rarg (retinoic acid receptor gamma)
- ar (androgen receptor)
- adipor2 (adiponectin receptor 2)
- rara (retinoic acid receptor alpha)
- src (SRC proto-oncogene, non-receptor tyrosine kinase)
- rxrg (retinoid X receptor gamma)
- nr3c2 (nuclear receptor subfamily 3 group C member 2)
- esr2 (estrogen receptor 2)
- adipor1 (adiponectin receptor 1)
- abhd2 (abhydrolase domain containing 2)
- rxrb (retinoid X receptor beta)
- trip4 (thyroid hormone receptor interactor 4)
- ube3a (ubiquitin protein ligase E3A (human papilloma virus E6-associated protein, Angelman syndrome))
- rwdd1 (RWD domain containing 1)

GO term: hormone-mediated signaling pathway
The series of molecular signals mediated by the detection of a hormone.
Identifier: GO:0009755
Synonyms: hormone mediated signalling
Parent terms: is a signal transduction; part of cellular response to hormone stimulus
Child terms with annotated genes: thyroid hormone receptor signaling pathway (2); adiponectin-activated signaling pathway (2); steroid hormone receptor signaling pathway (12); retinoic acid receptor signaling pathway (8)
